Relations of Homo sapiens OLFM2 in curated interaction databases, through Pathway Commons

OLFM2 interacts with ADAMTS12 (BioGRID) [PMID 33961781]; ADAMTS4 (BioGRID) [PMID 33961781]; ALPI (BioGRID) [PMID 33961781]; BANP (IntAct/BioGRID) [PMID 28514442, 33961781]; BLOC1S6 (BioGRID) [PMID 21988832]; BMP7 (IntAct/BioGRID) [PMID 28514442, 33961781]; BOC (BioGRID) [PMID 33961781]; BTNL2 (BioGRID) [PMID 33961781]; C15orf39 (IntAct/BioGRID) [PMID 28514442, 33961781]; C1QB (BioGRID) [PMID 33961781]; C1orf54 (BioGRID) [PMID 33961781]; C4BPB (BioGRID) [PMID 33961781]; CA6 (BioGRID) [PMID 33961781]; CBLN4 (BioGRID) [PMID 33961781]; CBY1 (IntAct/BioGRID) [PMID 28514442]; CFC1 (BioGRID) [PMID 33961781]; CGA (BioGRID) [PMID 33961781]; CGREF1 (BioGRID) [PMID 33961781]; CST11 (BioGRID) [PMID 33961781]; CTDNEP1 (IntAct/BioGRID) [PMID 28514442, 33961781]; CXCL5 (BioGRID) [PMID 33961781]; DNAJB9 (IntAct/BioGRID) [PMID 28514442, 33961781]; DNASE1L1 (BioGRID) [PMID 33961781]; DPYSL4 (IntAct/BioGRID) [PMID 28514442, 33961781]; DTNB (IntAct/BioGRID) [PMID 28514442].
OLFM2 interacts with DVL2 (IntAct/BioGRID) [PMID 28514442, 33961781]; EDN3 (BioGRID) [PMID 33961781]; EGFL7 (IntAct/BioGRID) [PMID 28514442, 33961781]; EIF1 (IntAct) [PMID 16169070]; ELSPBP1 (BioGRID) [PMID 33961781]; FANCF (IntAct) [PMID 16169070]; FBXO2 (BioGRID) [PMID 33961781]; FBXO6 (BioGRID) [PMID 33961781]; FBXO7 (BioGRID) [PMID 33961781]; FEM1B (IntAct/BioGRID) [PMID 28514442, 33961781]; FIBIN (BioGRID) [PMID 33961781]; FUT11 (IntAct/BioGRID) [PMID 28514442, 33961781]; GALNS (IntAct/BioGRID) [PMID 28514442]; GGH (BioGRID) [PMID 33961781]; GIP (BioGRID) [PMID 33961781]; GNB5 (IntAct) [PMID 16169070]; GPATCH8 (IntAct/BioGRID) [PMID 28514442, 33961781]; GPIHBP1 (BioGRID) [PMID 33961781]; HAUS8 (IntAct/BioGRID) [PMID 28514442, 33961781]; HLA-G (BioGRID) [PMID 33961781]; HNRNPL (BioGRID) [PMID 28611215]; IDS (BioGRID) [PMID 33961781]; IGLL5 (BioGRID) [PMID 33961781]; IL5RA (BioGRID) [PMID 33961781]; ISLR (BioGRID) [PMID 33961781].
OLFM2 interacts with KDM5C (IntAct/BioGRID) [PMID 28514442, 33961781]; KLK1 (BioGRID) [PMID 33961781]; KRTAP1-3 (IntAct/BioGRID) [PMID 32296183]; KRTAP10-3 (BioGRID) [PMID 25416956, 25910212]; LRIF1 (IntAct/BioGRID) [PMID 28514442, 33961781]; LY6H (BioGRID) [PMID 33961781]; LY86 (BioGRID) [PMID 33961781]; METTL3 (IntAct/BioGRID) [PMID 28514442]; MFAP4 (BioGRID) [PMID 33961781]; MSTO1 (IntAct/BioGRID) [PMID 28514442, 33961781]; N4BP2L2 (IntAct/BioGRID) [PMID 28514442]; NBAS (IntAct) [PMID 16169070]; NBPF19 (BioGRID) [PMID 32296183]; NCOR1 (IntAct/BioGRID) [PMID 28514442]; NCR3 (BioGRID) [PMID 33961781]; NOTCH2NLA (BioGRID) [PMID 32296183]; NOTCH2NLC (IntAct) [PMID 32296183]; NSMCE4A (BioGRID) [PMID 33961781]; NXPH3 (BioGRID) [PMID 33961781]; OLFM1 (IntAct/BioGRID) [PMID 26186194, 28514442, 33961781]; OLFM3 (IntAct/BioGRID) [PMID 28514442, 33961781]; PAEP (BioGRID) [PMID 33961781]; PDGFRA (BioGRID) [PMID 33961781]; PEX6 (IntAct/BioGRID) [PMID 28514442, 33961781]; PKM (IntAct) [PMID 16169070].
OLFM2 interacts with PRG2 (BioGRID) [PMID 33961781]; RAB11B (IntAct) [PMID 16169070]; RNF40 (IntAct/BioGRID) [PMID 28514442, 33961781]; ROBO2 (IntAct) [PMID 16169070]; RPS6 (IntAct) [PMID 16169070]; SCGB1D1 (BioGRID) [PMID 33961781]; SDF2L1 (IntAct/BioGRID) [PMID 28514442, 33961781]; SHKBP1 (BioGRID) [PMID 33961781]; SLURP1 (BioGRID) [PMID 33961781]; SRSF5 (IntAct/BioGRID) [PMID 16169070]; ST13 (IntAct/BioGRID) [PMID 16169070]; TM2D3 (BioGRID) [PMID 33961781]; TMEM25 (BioGRID) [PMID 33961781]; TUBB1 (IntAct/BioGRID) [PMID 28514442, 33961781]; UGT1A10 (BioGRID) [PMID 33961781]; USP54 (IntAct/BioGRID) [PMID 28514442, 33961781]; VCPIP1 (IntAct/BioGRID) [PMID 28514442, 33961781]; ZFHX4 (IntAct/BioGRID) [PMID 28514442, 33961781]; ZNF507 (IntAct/BioGRID) [PMID 28514442, 33961781]; ZSWIM8 (IntAct/BioGRID) [PMID 28514442, 33961781].